# MP_ABNORMAL_TAIL_POSITION_OR_ORIENTATION

Organism: Mus musculus
Source: MSigDB 2026.2.Mm, Mammalian Phenotype Ontology

tail is displaced from the normal location and/or does not orient in a typical pattern

Members (11):
- Alg3 (ALG3 alpha-1,3- mannosyltransferase)
- Cited2 (Cbp/p300-interacting transactivator, with Glu/Asp-rich carboxy-terminal domain, 2)
- Edar (ectodysplasin-A receptor)
- Edaradd (EDAR associated via death domain)
- Ehbp1 (EH domain binding protein 1)
- Fgfr3 (fibroblast growth factor receptor 3)
- Kmt2a (lysine (K)-specific methyltransferase 2A)
- Mecom (MDS1 and EVI1 complex locus)
- Mgat1 (mannoside acetylglucosaminyltransferase 1)
- Pax1 (paired box 1)
- Rplp1 (ribosomal protein lateral stalk subunit P1)

Exact source: MP:0013176
